Organism: Homo sapiens
Source: Gene Ontology annotations
Aspect: molecular function
Evidence codes: IDA direct assay; IEA electronic annotation

Genes annotated directly (1):
- CCDC51 (coiled-coil domain containing 51): enables, IDA PMID:31435016; IEA

GO term: mitochondrial ATP-gated potassium channel activity
Enables the ATP-dependent diffusion of a potassium ion across the mitochondrial inner membrane.
Identifier: GO:0062156
Synonyms: mitochondrial potassium channel activity; mitoK-ATP activity
Parent terms: is a potassium channel activity; is a ATP-gated ion channel activity; is a ligand-gated monoatomic cation channel activity
